microRNA set: axon (GO:0030424)
Species: Homo sapiens
Database: miEAA, GO Annotations indirect mature

microRNAs (1674):
hsa-miR-4749-5p, hsa-miR-5707, hsa-miR-4301, hsa-miR-10b-3p, hsa-miR-6751-5p, hsa-miR-6874-3p, hsa-miR-6856-3p, hsa-miR-802, hsa-miR-6779-5p, hsa-miR-3606-5p, hsa-miR-371b-3p, hsa-miR-19b-3p, hsa-miR-3622a-3p, hsa-miR-4464, hsa-miR-4658, hsa-miR-377-3p, hsa-miR-506-5p, hsa-miR-6891-5p, hsa-miR-93-3p, hsa-miR-877-5p, hsa-miR-6728-3p, hsa-miR-542-5p, hsa-miR-224-3p, hsa-miR-552-3p, hsa-miR-588,
hsa-miR-1271-5p, hsa-miR-3135b, hsa-miR-486-5p, hsa-miR-7111-3p, hsa-miR-3689c, hsa-miR-5691, hsa-miR-5090, hsa-miR-4478, hsa-miR-548m, hsa-miR-370-3p, hsa-miR-190a-3p, hsa-miR-4693-5p, hsa-miR-4504, hsa-miR-619-5p, hsa-miR-34b-5p, hsa-miR-4685-3p, hsa-miR-7844-5p, hsa-miR-374a-5p, hsa-miR-1206, hsa-miR-6742-3p, hsa-miR-340-5p, hsa-miR-652-3p, hsa-miR-5009-3p, hsa-miR-215-5p, hsa-miR-6884-5p,
hsa-miR-6783-5p, hsa-miR-151b, hsa-miR-6759-5p, hsa-miR-5586-3p, hsa-miR-650, hsa-miR-548ap-5p, hsa-miR-6795-3p, hsa-miR-759, hsa-miR-186-3p, hsa-miR-485-3p, hsa-miR-4253, hsa-miR-4678, hsa-miR-6716-5p, hsa-miR-6875-3p, hsa-miR-323a-5p, hsa-miR-4656, hsa-miR-337-3p, hsa-miR-548e-3p, hsa-miR-520a-3p, hsa-miR-3680-3p, hsa-miR-6744-5p, hsa-miR-1915-3p, hsa-miR-16-2-3p, hsa-miR-3661, hsa-miR-548n,
hsa-miR-1247-3p, hsa-miR-4524a-3p, hsa-miR-5584-3p, hsa-miR-3153, hsa-miR-7851-3p, hsa-miR-141-3p, hsa-miR-2276-3p, hsa-miR-3177-5p, hsa-miR-5586-5p, hsa-miR-548j-5p, hsa-miR-221-5p, hsa-miR-3159, hsa-miR-4511, hsa-miR-6515-3p, hsa-miR-1287-5p, hsa-miR-4746-3p, hsa-miR-6832-5p, hsa-miR-4498, hsa-miR-920, hsa-miR-6722-3p, hsa-miR-6843-3p, hsa-miR-1264, hsa-miR-8063, hsa-miR-155-5p, hsa-miR-6869-5p,
hsa-miR-7112-5p, hsa-miR-6507-5p, hsa-miR-6738-3p, hsa-miR-939-5p, hsa-miR-198, hsa-miR-4728-3p, hsa-miR-1250-3p, hsa-miR-614, hsa-miR-6807-3p, hsa-let-7i-5p, hsa-miR-5703, hsa-miR-4446-5p, hsa-miR-6760-5p, hsa-miR-4325, hsa-miR-7159-5p, hsa-miR-3678-3p, hsa-miR-3915, hsa-miR-4646-3p, hsa-miR-297, hsa-miR-499a-3p, hsa-miR-548s, hsa-miR-6762-3p, hsa-miR-6879-3p, hsa-miR-1248, hsa-miR-6086,
hsa-miR-4477b, hsa-miR-4666a-5p, hsa-miR-29a-5p, hsa-miR-4514, hsa-miR-545-3p, hsa-miR-548p, hsa-miR-1297, hsa-miR-6079, hsa-miR-4267, hsa-miR-4731-3p, hsa-miR-550b-2-5p, hsa-miR-212-3p, hsa-miR-34b-3p, hsa-miR-6516-5p, hsa-miR-378h, hsa-miR-548az-5p, hsa-miR-3663-5p, hsa-miR-8071, hsa-miR-196a-5p, hsa-miR-1233-5p, hsa-miR-3143, hsa-miR-6506-5p, hsa-miR-6875-5p, hsa-miR-1257, hsa-miR-6764-3p,
hsa-miR-6769a-3p, hsa-miR-1245b-3p, hsa-miR-7845-5p, hsa-miR-1207-5p, hsa-miR-548ah-3p, hsa-miR-299-3p, hsa-miR-1225-3p, hsa-miR-513b-5p, hsa-miR-4539, hsa-miR-219b-3p, hsa-miR-125b-2-3p, hsa-miR-30c-5p, hsa-miR-378f, hsa-miR-6787-5p, hsa-miR-584-3p, hsa-miR-548aj-3p, hsa-miR-6782-3p, hsa-miR-193b-3p, hsa-miR-4668-3p, hsa-miR-6755-3p, hsa-miR-3679-3p, hsa-miR-7162-5p, hsa-miR-592, hsa-miR-8060, hsa-miR-617,
hsa-miR-4779, hsa-miR-1281, hsa-miR-5684, hsa-miR-6887-3p, hsa-miR-216a-5p, hsa-miR-6847-5p, hsa-miR-202-3p, hsa-miR-18a-5p, hsa-miR-623, hsa-miR-5088-5p, hsa-miR-302f, hsa-miR-6879-5p, hsa-miR-4707-3p, hsa-miR-181b-3p, hsa-miR-608, hsa-miR-378i, hsa-miR-1324, hsa-miR-3913-5p, hsa-miR-3187-5p, hsa-miR-518a-5p, hsa-miR-550a-3-5p, hsa-miR-5688, hsa-miR-129-1-3p, hsa-miR-5010-3p, hsa-miR-4756-3p,
hsa-miR-6815-3p, hsa-miR-6766-5p, hsa-miR-3151-5p, hsa-miR-4753-3p, hsa-miR-122-3p, hsa-miR-451a, hsa-miR-4492, hsa-miR-3116, hsa-miR-6132, hsa-miR-1-5p, hsa-miR-138-5p, hsa-miR-4252, hsa-miR-625-5p, hsa-miR-6806-5p, hsa-miR-25-5p, hsa-miR-548a-5p, hsa-miR-6133, hsa-miR-548aw, hsa-miR-874-3p, hsa-miR-607, hsa-miR-4646-5p, hsa-miR-3192-5p, hsa-miR-30a-5p, hsa-miR-6740-5p, hsa-miR-6772-5p,
hsa-miR-221-3p, hsa-miR-363-5p, hsa-miR-4739, hsa-miR-3908, hsa-miR-4443, hsa-miR-891b, hsa-miR-3121-5p, hsa-miR-4700-5p, hsa-miR-103b, hsa-miR-449c-5p, hsa-miR-3127-5p, hsa-miR-631, hsa-miR-6501-5p, hsa-miR-125b-1-3p, hsa-miR-15b-3p, hsa-miR-590-5p, hsa-miR-582-3p, hsa-miR-605-5p, hsa-miR-7162-3p, hsa-miR-3173-3p, hsa-miR-4305, hsa-miR-335-5p, hsa-miR-195-5p, hsa-miR-4729, hsa-miR-6089,
hsa-miR-497-5p, hsa-miR-485-5p, hsa-miR-433-3p, hsa-miR-146b-5p, hsa-miR-204-5p, hsa-miR-5006-3p, hsa-miR-378j, hsa-miR-569, hsa-miR-10a-5p, hsa-miR-550a-5p, hsa-miR-29c-3p, hsa-miR-510-3p, hsa-miR-6796-3p, hsa-miR-7111-5p, hsa-miR-6880-5p, hsa-miR-130a-5p, hsa-miR-4722-5p, hsa-miR-3667-5p, hsa-miR-4776-3p, hsa-miR-4717-5p, hsa-miR-7161-5p, hsa-miR-4696, hsa-miR-3122, hsa-miR-548e-5p, hsa-miR-6513-5p,
hsa-miR-6892-3p, hsa-miR-1253, hsa-miR-6765-5p, hsa-miR-6504-5p, hsa-miR-548bb-3p, hsa-miR-4270, hsa-miR-139-5p, hsa-let-7a-5p, hsa-miR-548at-5p, hsa-miR-6791-5p, hsa-miR-3155a, hsa-miR-6728-5p, hsa-miR-4531, hsa-miR-7151-3p, hsa-miR-223-5p, hsa-miR-5001-5p, hsa-miR-7160-5p, hsa-miR-4483, hsa-miR-3689b-3p, hsa-miR-5683, hsa-miR-520d-3p, hsa-miR-193b-5p, hsa-miR-6801-3p, hsa-miR-4777-3p, hsa-miR-498-5p,
hsa-miR-591, hsa-miR-6821-5p, hsa-miR-8058, hsa-miR-339-5p, hsa-miR-425-5p, hsa-miR-3130-3p, hsa-miR-4277, hsa-miR-499b-3p, hsa-miR-1304-3p, hsa-miR-129-5p, hsa-miR-6832-3p, hsa-miR-502-5p, hsa-miR-4684-5p, hsa-miR-6873-3p, hsa-miR-128-2-5p, hsa-miR-6890-3p, hsa-miR-519d-3p, hsa-miR-8065, hsa-miR-4476, hsa-miR-412-3p, hsa-miR-6887-5p, hsa-miR-6738-5p, hsa-miR-613, hsa-miR-5583-5p, hsa-miR-548am-3p,
hsa-miR-6796-5p, hsa-miR-562, hsa-miR-4775, hsa-miR-3144-5p, hsa-miR-579-3p, hsa-miR-126-5p, hsa-miR-548o-3p, hsa-miR-4496, hsa-miR-1278, hsa-miR-3180-5p, hsa-miR-1227-3p, hsa-miR-6514-3p, hsa-miR-16-1-3p, hsa-miR-3658, hsa-miR-4727-5p, hsa-miR-4725-3p, hsa-miR-766-5p, hsa-miR-4472, hsa-miR-876-3p, hsa-miR-4276, hsa-miR-765, hsa-miR-2861, hsa-miR-4778-3p, hsa-miR-3714, hsa-miR-200b-5p,
hsa-miR-1307-3p, hsa-miR-411-5p, hsa-miR-3977, hsa-miR-382-3p, hsa-miR-4652-5p, hsa-miR-6886-3p, hsa-miR-4516, hsa-miR-1277-5p, hsa-miR-663a, hsa-miR-6780b-5p, hsa-miR-6752-3p, hsa-miR-520g-3p, hsa-miR-548u, hsa-miR-6833-3p, hsa-miR-548am-5p, hsa-miR-567, hsa-miR-548aq-5p, hsa-miR-224-5p, hsa-miR-302b-5p, hsa-let-7c-3p, hsa-miR-296-5p, hsa-miR-6848-3p, hsa-miR-1285-5p, hsa-miR-223-3p, hsa-miR-1468-3p,
hsa-miR-6757-3p, hsa-miR-211-3p, hsa-miR-4433b-5p, hsa-miR-5093, hsa-miR-488-5p, hsa-miR-371a-5p, hsa-miR-6827-3p, hsa-miR-8055, hsa-miR-136-3p, hsa-miR-6890-5p, hsa-miR-7-2-3p, hsa-miR-7155-5p, hsa-miR-3622b-3p, hsa-miR-6080, hsa-miR-6839-5p, hsa-miR-658, hsa-miR-2909, hsa-miR-135b-3p, hsa-miR-548t-3p, hsa-miR-4263, hsa-miR-4728-5p, hsa-miR-7110-3p, hsa-miR-143-5p, hsa-miR-8059, hsa-miR-25-3p,
hsa-miR-548l, hsa-miR-30b-3p, hsa-miR-4701-5p, hsa-miR-4650-3p, hsa-miR-195-3p, hsa-miR-7856-5p, hsa-miR-514a-5p, hsa-miR-514b-3p, hsa-miR-764, hsa-miR-6854-5p, hsa-miR-519b-3p, hsa-miR-7107-5p, hsa-miR-199a-3p, hsa-miR-606, hsa-miR-548j-3p, hsa-miR-1183, hsa-miR-616-5p, hsa-miR-4762-3p, hsa-miR-4659a-5p, hsa-miR-3191-5p, hsa-miR-760, hsa-miR-1185-1-3p, hsa-miR-3157-5p, hsa-miR-625-3p, hsa-miR-3125,
hsa-miR-4715-5p, hsa-miR-3907, hsa-miR-5000-5p, hsa-miR-548w, hsa-miR-3652, hsa-let-7f-1-3p, hsa-miR-4758-5p, hsa-miR-186-5p, hsa-miR-576-3p, hsa-miR-6734-3p, hsa-miR-4795-5p, hsa-miR-6748-5p, hsa-miR-873-3p, hsa-miR-4635, hsa-miR-302d-5p, hsa-miR-4750-3p, hsa-miR-1292-5p, hsa-miR-527, hsa-miR-4733-5p, hsa-miR-6836-3p, hsa-miR-95-5p, hsa-miR-6823-5p, hsa-miR-6736-5p, hsa-miR-6763-3p, hsa-miR-6731-5p,
hsa-miR-3194-3p, hsa-miR-548i, hsa-miR-330-3p, hsa-miR-5587-3p, hsa-miR-5589-3p, hsa-miR-515-3p, hsa-miR-4720-3p, hsa-miR-6783-3p, hsa-miR-548c-3p, hsa-miR-539-3p, hsa-miR-3190-3p, hsa-miR-7847-3p, hsa-miR-4257, hsa-miR-7974, hsa-miR-4463, hsa-miR-26a-1-3p, hsa-miR-5011-5p, hsa-miR-374c-5p, hsa-miR-99b-5p, hsa-miR-6842-5p, hsa-miR-541-3p, hsa-miR-4437, hsa-miR-1275, hsa-miR-4694-5p, hsa-miR-6883-3p,
hsa-miR-548f-5p, hsa-miR-8068, hsa-miR-4468, hsa-miR-4460, hsa-miR-3141, hsa-miR-199a-5p, hsa-miR-216b-3p, hsa-miR-128-1-5p, hsa-miR-302c-3p, hsa-miR-4256, hsa-miR-516b-3p, hsa-miR-3156-3p, hsa-miR-6770-5p, hsa-miR-6876-3p, hsa-miR-146a-3p, hsa-miR-4803, hsa-miR-6750-3p, hsa-miR-3612, hsa-miR-7151-5p, hsa-miR-4649-3p, hsa-miR-6507-3p, hsa-miR-149-3p, hsa-miR-424-3p, hsa-miR-6863, hsa-miR-5584-5p,
hsa-miR-3667-3p, hsa-miR-6846-5p, hsa-miR-23b-3p, hsa-miR-7108-3p, hsa-miR-4441, hsa-miR-4446-3p, hsa-miR-6855-3p, hsa-let-7g-5p, hsa-miR-635, hsa-miR-6837-3p, hsa-miR-4273, hsa-miR-466, hsa-miR-3158-3p, hsa-miR-6866-3p, hsa-miR-136-5p, hsa-miR-7113-3p, hsa-miR-520c-3p, hsa-miR-3945, hsa-miR-877-3p, hsa-miR-335-3p, hsa-miR-4471, hsa-miR-22-5p, hsa-miR-3681-3p, hsa-miR-4763-3p, hsa-miR-6124,
hsa-miR-4788, hsa-miR-656-5p, hsa-miR-5582-5p, hsa-miR-4537, hsa-miR-6769a-5p, hsa-miR-885-3p, hsa-miR-4704-3p, hsa-miR-643, hsa-miR-6884-3p, hsa-miR-4524b-3p, hsa-miR-4706, hsa-miR-548aj-5p, hsa-miR-3135a, hsa-miR-3666, hsa-miR-100-5p, hsa-miR-6803-5p, hsa-miR-1229-5p, hsa-miR-513c-5p, hsa-miR-4769-3p, hsa-miR-302c-5p, hsa-miR-7154-3p, hsa-miR-612, hsa-miR-3690, hsa-miR-122-5p, hsa-miR-3920,
hsa-miR-581, hsa-miR-6811-5p, hsa-miR-1270, hsa-miR-5787, hsa-miR-4295, hsa-miR-7152-3p, hsa-miR-4528, hsa-miR-23a-3p, hsa-miR-495-5p, hsa-miR-124-5p, hsa-miR-6833-5p, hsa-miR-6771-3p, hsa-miR-548x-5p, hsa-miR-6748-3p, hsa-miR-3622b-5p, hsa-miR-1246, hsa-miR-4324, hsa-miR-522-3p, hsa-miR-2392, hsa-miR-6747-3p, hsa-miR-6849-5p, hsa-miR-30e-5p, hsa-miR-3685, hsa-miR-3120-3p, hsa-miR-6816-5p,
hsa-miR-15a-3p, hsa-miR-148a-5p, hsa-miR-3126-5p, hsa-miR-23c, hsa-miR-4701-3p, hsa-miR-6131, hsa-miR-1914-3p, hsa-miR-626, hsa-miR-192-3p, hsa-miR-4480, hsa-miR-4665-3p, hsa-miR-8073, hsa-miR-7161-3p, hsa-miR-6130, hsa-miR-130b-3p, hsa-miR-5706, hsa-miR-4448, hsa-miR-2114-5p, hsa-miR-940, hsa-miR-208b-5p, hsa-miR-597-5p, hsa-miR-548z, hsa-miR-491-3p, hsa-miR-5010-5p, hsa-miR-3664-3p,
hsa-miR-652-5p, hsa-miR-4659b-3p, hsa-miR-5692a, hsa-miR-548as-5p, hsa-miR-4804-3p, hsa-miR-490-3p, hsa-miR-519c-3p, hsa-miR-8057, hsa-miR-378c, hsa-miR-6795-5p, hsa-miR-921, hsa-miR-744-3p, hsa-miR-5580-3p, hsa-miR-516a-3p, hsa-miR-450a-2-3p, hsa-miR-5011-3p, hsa-miR-491-5p, hsa-miR-19a-3p, hsa-miR-514a-3p, hsa-miR-4735-5p, hsa-miR-5583-3p, hsa-miR-520h, hsa-miR-564, hsa-miR-574-5p, hsa-miR-1266-5p,
hsa-miR-6787-3p, hsa-miR-548ak, hsa-miR-4493, hsa-miR-7978, hsa-miR-8072, hsa-miR-3170, hsa-miR-1299, hsa-miR-6840-3p, hsa-miR-3646, hsa-miR-4281, hsa-miR-520b-3p, hsa-miR-181d-3p, hsa-miR-3529-3p, hsa-miR-6855-5p, hsa-miR-4435, hsa-miR-4668-5p, hsa-miR-544a, hsa-miR-4726-3p, hsa-miR-520a-5p, hsa-miR-6788-3p, hsa-miR-6826-3p, hsa-miR-2116-5p, hsa-miR-874-5p, hsa-miR-216a-3p, hsa-miR-3929,
hsa-miR-383-5p, hsa-miR-3139, hsa-miR-301a-3p, hsa-miR-561-3p, hsa-miR-4699-3p, hsa-miR-132-3p, hsa-miR-4524a-5p, hsa-miR-6860, hsa-miR-3960, hsa-miR-18a-3p, hsa-miR-448, hsa-miR-6835-5p, hsa-miR-2355-5p, hsa-miR-5589-5p, hsa-miR-3196, hsa-miR-2053, hsa-miR-1286, hsa-miR-3937, hsa-miR-4327, hsa-miR-129-2-3p, hsa-miR-3175, hsa-miR-6817-5p, hsa-miR-644a, hsa-miR-4495, hsa-miR-3943,
hsa-miR-1255b-5p, hsa-miR-4722-3p, hsa-miR-4458, hsa-miR-4428, hsa-miR-3145-5p, hsa-miR-7-5p, hsa-miR-6830-3p, hsa-miR-6847-3p, hsa-miR-4719, hsa-miR-421, hsa-miR-3621, hsa-miR-4710, hsa-miR-6805-5p, hsa-miR-4793-3p, hsa-miR-6769b-5p, hsa-miR-6756-5p, hsa-miR-6866-5p, hsa-miR-3145-3p, hsa-miR-548h-3p, hsa-miR-4433a-5p, hsa-miR-4284, hsa-miR-4527, hsa-miR-4640-3p, hsa-let-7d-5p, hsa-miR-4800-5p,
hsa-miR-4307, hsa-miR-3922-3p, hsa-miR-7515, hsa-miR-4796-3p, hsa-miR-6817-3p, hsa-miR-107, hsa-miR-6502-3p, hsa-miR-2682-5p, hsa-miR-4299, hsa-miR-5697, hsa-miR-1276, hsa-miR-5003-5p, hsa-miR-7854-3p, hsa-miR-1587, hsa-miR-1238-3p, hsa-miR-31-5p, hsa-miR-1827, hsa-miR-1304-5p, hsa-miR-422a, hsa-miR-3163, hsa-miR-4692, hsa-miR-153-3p, hsa-miR-8064, hsa-miR-196a-3p, hsa-miR-323b-3p,
hsa-miR-140-3p, hsa-miR-124-3p, hsa-miR-589-5p, hsa-miR-130b-5p, hsa-miR-20b-5p, hsa-miR-6842-3p, hsa-miR-1262, hsa-miR-182-5p, hsa-miR-655-5p, hsa-miR-762, hsa-miR-5585-3p, hsa-miR-6736-3p, hsa-miR-372-5p, hsa-miR-5699-5p, hsa-miR-5003-3p, hsa-miR-1228-3p, hsa-miR-495-3p, hsa-miR-513b-3p, hsa-miR-6720-5p, hsa-miR-1-3p, hsa-miR-140-5p, hsa-miR-373-5p, hsa-let-7b-5p, hsa-miR-548as-3p, hsa-miR-4716-3p,
hsa-miR-4508, hsa-miR-222-3p, hsa-miR-675-3p, hsa-miR-5001-3p, hsa-miR-6739-5p, hsa-miR-205-3p, hsa-miR-4683, hsa-miR-655-3p, hsa-miR-548ay-5p, hsa-miR-4484, hsa-miR-6878-5p, hsa-miR-141-5p, hsa-miR-3689a-3p, hsa-miR-450b-3p, hsa-miR-6793-3p, hsa-miR-516a-5p, hsa-miR-371a-3p, hsa-miR-3927-5p, hsa-miR-3149, hsa-miR-6885-3p, hsa-miR-1261, hsa-miR-6780a-3p, hsa-miR-122b-5p, hsa-miR-6785-5p, hsa-miR-548c-5p,
hsa-miR-6083, hsa-miR-33a-3p, hsa-miR-365b-5p, hsa-miR-571, hsa-miR-4290, hsa-miR-99a-5p, hsa-miR-6129, hsa-miR-6790-3p, hsa-miR-4319, hsa-miR-2114-3p, hsa-miR-1249-5p, hsa-miR-5698, hsa-miR-4784, hsa-miR-1226-3p, hsa-miR-3926, hsa-miR-3617-3p, hsa-miR-7-1-3p, hsa-miR-324-3p, hsa-miR-6862-5p, hsa-miR-4766-3p, hsa-miR-3176, hsa-miR-4659b-5p, hsa-miR-455-5p, hsa-miR-4485-5p, hsa-miR-362-3p,
hsa-miR-4676-5p, hsa-miR-6882-3p, hsa-miR-3184-5p, hsa-miR-548a-3p, hsa-miR-6882-5p, hsa-miR-7106-5p, hsa-miR-1913, hsa-miR-3200-5p, hsa-miR-30c-1-3p, hsa-miR-4691-5p, hsa-miR-98-3p, hsa-miR-328-3p, hsa-miR-548aq-3p, hsa-miR-653-5p, hsa-miR-3202, hsa-miR-4695-5p, hsa-miR-8088, hsa-miR-3150b-3p, hsa-miR-4251, hsa-miR-7154-5p, hsa-miR-4287, hsa-let-7f-2-3p, hsa-let-7i-3p, hsa-miR-6881-3p, hsa-miR-6781-3p,
hsa-miR-4505, hsa-miR-4467, hsa-miR-4755-5p, hsa-miR-548t-5p, hsa-miR-3136-5p, hsa-miR-6732-3p, hsa-miR-208a-5p, hsa-miR-5590-5p, hsa-miR-302b-3p, hsa-miR-4444, hsa-miR-374b-3p, hsa-miR-3065-3p, hsa-miR-30c-2-3p, hsa-miR-194-3p, hsa-miR-573, hsa-miR-6837-5p, hsa-miR-1255a, hsa-miR-4289, hsa-miR-4745-5p, hsa-let-7e-5p, hsa-miR-19b-1-5p, hsa-miR-3675-3p, hsa-miR-4477a, hsa-miR-1200, hsa-miR-6499-3p,
hsa-miR-4652-3p, hsa-miR-99b-3p, hsa-miR-3617-5p, hsa-miR-137-3p, hsa-miR-1237-3p, hsa-miR-302a-3p, hsa-miR-181c-5p, hsa-miR-4481, hsa-miR-6865-3p, hsa-miR-411-3p, hsa-miR-5695, hsa-miR-505-5p, hsa-miR-378a-3p, hsa-miR-15a-5p, hsa-miR-372-3p, hsa-miR-942-5p, hsa-miR-4673, hsa-miR-4313, hsa-miR-6513-3p, hsa-miR-641, hsa-miR-6827-5p, hsa-miR-711, hsa-miR-150-3p, hsa-miR-616-3p, hsa-miR-204-3p,
hsa-miR-33a-5p, hsa-miR-3655, hsa-miR-4469, hsa-miR-130a-3p, hsa-miR-548aa, hsa-miR-664a-3p, hsa-miR-1260a, hsa-miR-5692b, hsa-miR-6867-5p, hsa-miR-3681-5p, hsa-miR-656-3p, hsa-miR-6512-3p, hsa-miR-7156-3p, hsa-miR-218-1-3p, hsa-miR-26a-5p, hsa-miR-6811-3p, hsa-miR-4748, hsa-miR-3918, hsa-miR-5690, hsa-miR-603, hsa-miR-1224-3p, hsa-miR-26b-5p, hsa-miR-552-5p, hsa-miR-3682-3p, hsa-miR-4744,
hsa-miR-7112-3p, hsa-miR-1260b, hsa-miR-6836-5p, hsa-miR-6741-5p, hsa-miR-4279, hsa-miR-211-5p, hsa-miR-548b-5p, hsa-miR-342-3p, hsa-miR-6805-3p, hsa-miR-548ab, hsa-miR-4709-3p, hsa-miR-451b, hsa-miR-153-5p, hsa-miR-2355-3p, hsa-miR-6069, hsa-miR-1293, hsa-miR-4425, hsa-miR-329-3p, hsa-miR-548h-5p, hsa-miR-379-3p, hsa-miR-200a-3p, hsa-miR-3934-5p, hsa-miR-9500, hsa-miR-1252-5p, hsa-miR-4723-3p,
hsa-miR-3659, hsa-miR-640, hsa-miR-320a-3p, hsa-miR-3928-5p, hsa-miR-3147, hsa-miR-629-5p, hsa-miR-3064-5p, hsa-miR-6822-3p, hsa-miR-490-5p, hsa-miR-7150, hsa-miR-1301-3p, hsa-miR-127-5p, hsa-miR-148b-3p, hsa-miR-4286, hsa-miR-5189-5p, hsa-miR-7855-5p, hsa-miR-548g-5p, hsa-miR-575, hsa-miR-665, hsa-miR-99a-3p, hsa-miR-3133, hsa-miR-6781-5p, hsa-miR-8089, hsa-miR-484, hsa-miR-551b-3p,
hsa-miR-29b-3p, hsa-miR-545-5p, hsa-miR-6739-3p, hsa-miR-383-3p, hsa-miR-646, hsa-miR-5186, hsa-miR-4510, hsa-miR-8084, hsa-miR-1915-5p, hsa-miR-7843-5p, hsa-miR-3613-3p, hsa-miR-3065-5p, hsa-miR-5689, hsa-miR-21-5p, hsa-miR-6889-3p, hsa-miR-3156-5p, hsa-miR-192-5p, hsa-miR-6731-3p, hsa-miR-4802-3p, hsa-miR-500a-5p, hsa-miR-145-5p, hsa-miR-4447, hsa-miR-654-5p, hsa-miR-34c-5p, hsa-miR-6777-5p,
hsa-miR-410-3p, hsa-miR-6893-5p, hsa-miR-519a-3p, hsa-miR-3165, hsa-miR-3677-5p, hsa-miR-1298-5p, hsa-miR-548q, hsa-miR-4655-5p, hsa-miR-409-5p, hsa-miR-6741-3p, hsa-miR-150-5p, hsa-miR-4786-5p, hsa-miR-3928-3p, hsa-miR-5007-5p, hsa-miR-6780a-5p, hsa-miR-3919, hsa-miR-6841-3p, hsa-miR-6792-3p, hsa-miR-145-3p, hsa-miR-7158-3p, hsa-miR-4312, hsa-miR-4761-5p, hsa-miR-4328, hsa-miR-154-3p, hsa-miR-5089-5p,
hsa-miR-5193, hsa-miR-380-3p, hsa-miR-889-5p, hsa-miR-6871-5p, hsa-miR-384, hsa-miR-557, hsa-miR-4764-5p, hsa-miR-3978, hsa-miR-6758-3p, hsa-miR-6810-5p, hsa-miR-5582-3p, hsa-miR-3935, hsa-miR-6821-3p, hsa-miR-548ar-3p, hsa-miR-4771, hsa-miR-503-3p, hsa-miR-4314, hsa-miR-5701, hsa-miR-6864-5p, hsa-miR-506-3p, hsa-miR-128-3p, hsa-miR-1911-3p, hsa-miR-152-3p, hsa-miR-3074-5p, hsa-miR-200a-5p,
hsa-miR-4632-5p, hsa-miR-5581-3p, hsa-miR-4687-3p, hsa-miR-1343-3p, hsa-miR-1234-3p, hsa-miR-4423-3p, hsa-miR-3622a-5p, hsa-miR-610, hsa-miR-5004-3p, hsa-miR-4456, hsa-miR-507, hsa-miR-6794-3p, hsa-miR-3192-3p, hsa-miR-548x-3p, hsa-miR-143-3p, hsa-miR-302a-5p, hsa-miR-548ax, hsa-miR-519e-3p, hsa-miR-6870-5p, hsa-miR-486-3p, hsa-miR-4310, hsa-miR-493-3p, hsa-miR-6128, hsa-miR-7702, hsa-miR-5047,
hsa-miR-524-5p, hsa-miR-494-3p, hsa-miR-4747-3p, hsa-miR-10b-5p, hsa-miR-298, hsa-miR-4436b-5p, hsa-miR-4797-5p, hsa-miR-5591-5p, hsa-miR-4524b-5p, hsa-miR-8485, hsa-miR-1296-5p, hsa-miR-92b-3p, hsa-miR-5571-5p, hsa-miR-197-5p, hsa-miR-6803-3p, hsa-miR-7156-5p, hsa-miR-4473, hsa-miR-548ao-5p, hsa-miR-504-3p, hsa-miR-4742-5p, hsa-miR-6778-5p, hsa-miR-513c-3p, hsa-miR-875-3p, hsa-miR-23a-5p, hsa-miR-6742-5p,
hsa-miR-3605-3p, hsa-miR-181d-5p, hsa-miR-3074-3p, hsa-miR-8085, hsa-miR-361-3p, hsa-miR-6511b-5p, hsa-miR-378b, hsa-miR-6074, hsa-miR-5088-3p, hsa-miR-539-5p, hsa-miR-1908-3p, hsa-miR-3619-3p, hsa-miR-4741, hsa-miR-6883-5p, hsa-miR-22-3p, hsa-miR-6845-3p, hsa-miR-188-3p, hsa-miR-6835-3p, hsa-miR-27a-3p, hsa-miR-28-3p, hsa-miR-548ap-3p, hsa-miR-4773, hsa-miR-6755-5p, hsa-miR-548av-5p, hsa-miR-5009-5p,
hsa-miR-6839-3p, hsa-miR-744-5p, hsa-miR-3911, hsa-miR-4745-3p, hsa-miR-133b, hsa-miR-4690-3p, hsa-miR-105-3p, hsa-miR-106a-5p, hsa-miR-3620-5p, hsa-miR-4798-5p, hsa-miR-4282, hsa-miR-151a-3p, hsa-miR-6088, hsa-miR-4487, hsa-miR-6859-5p, hsa-miR-5685, hsa-miR-455-3p, hsa-miR-6868-3p, hsa-miR-6793-5p, hsa-miR-6810-3p, hsa-miR-3185, hsa-miR-6750-5p, hsa-miR-6849-3p, hsa-miR-6732-5p, hsa-miR-4639-3p,
hsa-miR-5687, hsa-miR-548y, hsa-miR-3682-5p, hsa-miR-4455, hsa-miR-676-5p, hsa-miR-548v, hsa-miR-4638-5p, hsa-miR-6746-5p, hsa-miR-125b-5p, hsa-miR-4796-5p, hsa-miR-6797-5p, hsa-miR-4641, hsa-miR-6834-5p, hsa-miR-3132, hsa-miR-548ae-3p, hsa-miR-3927-3p, hsa-miR-302e, hsa-miR-4743-5p, hsa-miR-1203, hsa-miR-1238-5p, hsa-miR-3620-3p, hsa-miR-548ah-5p, hsa-miR-450b-5p, hsa-miR-512-3p, hsa-miR-4292,
hsa-miR-381-3p, hsa-miR-676-3p, hsa-miR-599, hsa-miR-6893-3p, hsa-miR-6727-3p, hsa-miR-3665, hsa-miR-6759-3p, hsa-miR-5196-5p, hsa-miR-492, hsa-miR-361-5p, hsa-miR-769-3p, hsa-miR-630, hsa-miR-33b-3p, hsa-miR-4686, hsa-miR-651-5p, hsa-miR-1295b-3p, hsa-miR-766-3p, hsa-miR-6733-5p, hsa-miR-577, hsa-miR-7153-5p, hsa-miR-4525, hsa-miR-4640-5p, hsa-miR-1185-2-3p, hsa-miR-200c-3p, hsa-miR-148a-3p,
hsa-miR-8082, hsa-miR-4650-5p, hsa-miR-1290, hsa-miR-5585-5p, hsa-miR-4763-5p, hsa-miR-505-3p, hsa-miR-7109-5p, hsa-miR-4667-5p, hsa-miR-3713, hsa-miR-543, hsa-miR-3973, hsa-miR-541-5p, hsa-miR-4454, hsa-miR-6784-5p, hsa-miR-548bb-5p, hsa-miR-34a-3p, hsa-miR-5002-5p, hsa-miR-1193, hsa-miR-6774-5p, hsa-miR-511-3p, hsa-miR-302d-3p, hsa-miR-30b-5p, hsa-miR-6889-5p, hsa-miR-670-3p, hsa-miR-497-3p,
hsa-miR-4795-3p, hsa-miR-151a-5p, hsa-miR-6077, hsa-miR-5693, hsa-miR-6790-5p, hsa-miR-6804-5p, hsa-miR-6721-5p, hsa-miR-3194-5p, hsa-miR-6808-5p, hsa-miR-4760-3p, hsa-miR-3121-3p, hsa-miR-4645-5p, hsa-miR-4999-5p, hsa-miR-8087, hsa-miR-2681-5p, hsa-miR-4727-3p, hsa-miR-449a, hsa-miR-3692-5p, hsa-miR-6831-5p, hsa-miR-3616-5p, hsa-miR-6804-3p, hsa-miR-4643, hsa-miR-6867-3p, hsa-miR-6829-5p, hsa-miR-1273h-5p,
hsa-miR-758-3p, hsa-miR-6743-3p, hsa-miR-4743-3p, hsa-miR-6791-3p, hsa-miR-2113, hsa-miR-518c-5p, hsa-miR-586, hsa-miR-570-3p, hsa-miR-4303, hsa-miR-4659a-3p, hsa-miR-3609, hsa-miR-4693-3p, hsa-miR-6726-3p, hsa-miR-6806-3p, hsa-miR-525-5p, hsa-miR-5704, hsa-miR-4657, hsa-miR-770-5p, hsa-miR-4431, hsa-miR-6822-5p, hsa-miR-1908-5p, hsa-miR-4512, hsa-miR-142-3p, hsa-miR-409-3p, hsa-miR-664b-3p,
hsa-miR-92a-2-5p, hsa-miR-619-3p, hsa-miR-559, hsa-miR-197-3p, hsa-miR-377-5p, hsa-miR-324-5p, hsa-miR-548f-3p, hsa-miR-938, hsa-miR-4439, hsa-miR-7113-5p, hsa-miR-6765-3p, hsa-miR-483-3p, hsa-miR-4707-5p, hsa-miR-1825, hsa-miR-636, hsa-miR-98-5p, hsa-miR-33b-5p, hsa-miR-943, hsa-miR-4662a-5p, hsa-miR-4721, hsa-miR-4733-3p, hsa-miR-1207-3p, hsa-miR-369-3p, hsa-miR-149-5p, hsa-miR-6838-5p,
hsa-miR-6888-5p, hsa-miR-6733-3p, hsa-miR-6776-5p, hsa-miR-6829-3p, hsa-let-7b-3p, hsa-miR-4768-5p, hsa-miR-450a-1-3p, hsa-miR-9-5p, hsa-miR-4680-5p, hsa-miR-3127-3p, hsa-miR-6720-3p, hsa-miR-6509-3p, hsa-miR-4670-3p, hsa-miR-338-3p, hsa-miR-6744-3p, hsa-miR-3179, hsa-miR-4285, hsa-miR-326, hsa-miR-6763-5p, hsa-miR-6127, hsa-miR-4283, hsa-miR-4465, hsa-miR-6814-5p, hsa-miR-3934-3p, hsa-miR-6134,
hsa-miR-34a-5p, hsa-miR-5572, hsa-miR-19b-2-5p, hsa-miR-5197-3p, hsa-miR-4436b-3p, hsa-miR-548au-5p, hsa-miR-3936, hsa-miR-3166, hsa-miR-637, hsa-miR-4781-5p, hsa-miR-6824-3p, hsa-miR-7850-5p, hsa-miR-4711-5p, hsa-miR-23b-5p, hsa-miR-30d-3p, hsa-miR-1976, hsa-miR-17-5p, hsa-miR-17-3p, hsa-miR-548ae-5p, hsa-miR-1255b-2-3p, hsa-let-7g-3p, hsa-miR-4749-3p, hsa-miR-6856-5p, hsa-miR-194-5p, hsa-miR-15b-5p,
hsa-miR-4535, hsa-miR-376b-3p, hsa-miR-769-5p, hsa-miR-6756-3p, hsa-miR-6853-3p, hsa-miR-92b-5p, hsa-miR-6778-3p, hsa-miR-496, hsa-miR-4677-5p, hsa-miR-1305, hsa-miR-376c-3p, hsa-miR-3150a-3p, hsa-miR-708-5p, hsa-miR-627-3p, hsa-miR-8062, hsa-miR-6769b-3p, hsa-miR-526b-5p, hsa-miR-8054, hsa-miR-3123, hsa-miR-487b-3p, hsa-miR-30a-3p, hsa-miR-202-5p, hsa-miR-1910-5p, hsa-miR-148b-5p, hsa-miR-3941,
hsa-miR-629-3p, hsa-let-7c-5p, hsa-miR-6818-5p, hsa-miR-125a-3p, hsa-miR-1285-3p, hsa-miR-214-5p, hsa-miR-4317, hsa-miR-6754-5p, hsa-miR-6868-5p, hsa-miR-1265, hsa-miR-4533, hsa-miR-4272, hsa-miR-4716-5p, hsa-miR-511-5p, hsa-miR-4424, hsa-miR-4781-3p, hsa-miR-146a-5p, hsa-miR-1273h-3p, hsa-miR-6858-3p, hsa-miR-30d-5p, hsa-miR-6071, hsa-miR-4291, hsa-miR-3197, hsa-miR-4778-5p, hsa-miR-6782-5p,
hsa-miR-4438, hsa-miR-19a-5p, hsa-miR-5579-5p, hsa-miR-3606-3p, hsa-miR-493-5p, hsa-miR-4644, hsa-miR-6505-5p, hsa-miR-3152-5p, hsa-miR-6798-5p, hsa-miR-624-5p, hsa-miR-5680, hsa-miR-4260, hsa-miR-93-5p, hsa-miR-3613-5p, hsa-miR-199b-5p, hsa-miR-4651, hsa-miR-487a-3p, hsa-miR-7108-5p, hsa-miR-578, hsa-miR-181a-5p, hsa-miR-4500, hsa-miR-4434, hsa-miR-2110, hsa-miR-6511a-5p, hsa-miR-5194,
hsa-miR-3692-3p, hsa-miR-346, hsa-miR-6876-5p, hsa-miR-4300, hsa-miR-4712-5p, hsa-miR-214-3p, hsa-miR-4755-3p, hsa-miR-6512-5p, hsa-miR-509-3p, hsa-miR-3674, hsa-miR-5590-3p, hsa-miR-548ad-5p, hsa-miR-6764-5p, hsa-miR-4786-3p, hsa-miR-551b-5p, hsa-miR-6754-3p, hsa-miR-1227-5p, hsa-miR-4766-5p, hsa-miR-4736, hsa-miR-1266-3p, hsa-miR-6735-5p, hsa-miR-424-5p, hsa-miR-449b-3p, hsa-miR-583, hsa-miR-6126,
hsa-miR-4513, hsa-miR-217-5p, hsa-miR-6788-5p, hsa-miR-4789-5p, hsa-miR-6786-5p, hsa-miR-520e-3p, hsa-miR-1294, hsa-miR-6752-5p, hsa-miR-363-3p, hsa-miR-6807-5p, hsa-miR-7157-5p, hsa-miR-503-5p, hsa-miR-147a, hsa-miR-508-5p, hsa-miR-4695-3p, hsa-miR-6895-5p, hsa-miR-6084, hsa-miR-548ar-5p, hsa-miR-3155b, hsa-miR-3180, hsa-miR-3154, hsa-miR-210-3p, hsa-miR-6861-3p, hsa-miR-24-3p, hsa-miR-4747-5p,
hsa-miR-4705, hsa-miR-5699-3p, hsa-miR-203b-3p, hsa-miR-6894-5p, hsa-miR-4258, hsa-miR-185-5p, hsa-miR-3688-3p, hsa-miR-548o-5p, hsa-miR-375-3p, hsa-miR-3190-5p, hsa-miR-374b-5p, hsa-miR-6749-3p, hsa-miR-4639-5p, hsa-miR-4632-3p, hsa-miR-4423-5p, hsa-miR-367-3p, hsa-miR-4675, hsa-miR-4768-3p, hsa-miR-92a-3p, hsa-miR-501-5p, hsa-miR-7110-5p, hsa-miR-2467-3p, hsa-miR-663b, hsa-miR-6073, hsa-miR-5696,
hsa-miR-1909-3p, hsa-miR-3662, hsa-miR-4271, hsa-miR-6734-5p, hsa-miR-142-5p, hsa-miR-1252-3p, hsa-miR-3117-5p, hsa-miR-520f-3p, hsa-miR-590-3p, hsa-miR-449b-5p, hsa-miR-615-3p, hsa-miR-3161, hsa-miR-548az-3p, hsa-miR-6747-5p, hsa-miR-4726-5p, hsa-miR-3124-3p, hsa-miR-6864-3p, hsa-miR-3148, hsa-miR-4275, hsa-miR-454-3p, hsa-miR-218-5p, hsa-miR-4731-5p, hsa-miR-4756-5p, hsa-miR-431-5p, hsa-miR-134-5p,
hsa-miR-659-3p, hsa-miR-2682-3p, hsa-miR-331-3p, hsa-miR-3944-5p, hsa-let-7a-2-3p, hsa-miR-4757-5p, hsa-miR-483-5p, hsa-miR-101-3p, hsa-miR-296-3p, hsa-miR-6844, hsa-miR-4793-5p, hsa-miR-548an, hsa-miR-30e-3p, hsa-miR-7703, hsa-miR-340-3p, hsa-miR-432-5p, hsa-miR-3913-3p, hsa-miR-4466, hsa-miR-5681b, hsa-miR-514b-5p, hsa-miR-582-5p, hsa-miR-1914-5p, hsa-miR-3187-3p, hsa-miR-181a-2-3p, hsa-miR-548d-3p,
hsa-miR-634, hsa-miR-4691-3p, hsa-miR-661, hsa-miR-106b-5p, hsa-miR-20a-3p, hsa-miR-345-5p, hsa-miR-4694-3p, hsa-miR-373-3p, hsa-miR-96-5p, hsa-miR-7152-5p, hsa-miR-5008-5p, hsa-miR-4638-3p, hsa-miR-6794-5p, hsa-miR-26b-3p, hsa-miR-365a-5p, hsa-miR-6809-3p, hsa-miR-183-5p, hsa-miR-6775-5p, hsa-miR-4262, hsa-let-7a-3p, hsa-miR-4801, hsa-miR-887-5p, hsa-miR-27b-3p, hsa-miR-5580-5p, hsa-miR-675-5p,
hsa-miR-4713-5p, hsa-miR-301b-3p, hsa-miR-4770, hsa-miR-4280, hsa-miR-526b-3p, hsa-miR-3183, hsa-let-7f-5p, hsa-miR-6771-5p, hsa-miR-873-5p, hsa-miR-381-5p, hsa-miR-3157-3p, hsa-miR-3140-3p, hsa-miR-4772-3p, hsa-miR-103a-3p, hsa-miR-6503-5p, hsa-miR-885-5p, hsa-miR-330-5p, hsa-miR-6773-3p, hsa-miR-5692c, hsa-miR-378a-5p, hsa-miR-508-3p, hsa-miR-3916, hsa-miR-7977, hsa-miR-193a-3p, hsa-miR-28-5p,
hsa-miR-520f-5p, hsa-miR-196b-5p, hsa-miR-4704-5p, hsa-miR-134-3p, hsa-miR-376a-3p, hsa-miR-3129-3p, hsa-miR-378d, hsa-miR-3924, hsa-miR-7160-3p, hsa-miR-4782-5p, hsa-miR-648, hsa-miR-423-5p, hsa-miR-1271-3p, hsa-miR-16-5p, hsa-miR-5192, hsa-miR-936, hsa-miR-6799-5p, hsa-miR-4742-3p, hsa-miR-1343-5p, hsa-miR-520d-5p, hsa-miR-29a-3p, hsa-miR-32-5p, hsa-miR-1538, hsa-miR-32-3p, hsa-miR-4306,
hsa-miR-21-3p, hsa-miR-659-5p, hsa-miR-378e, hsa-miR-548ac, hsa-miR-4723-5p, hsa-miR-6758-5p, hsa-miR-944, hsa-miR-3912-5p, hsa-miR-892b, hsa-miR-3672, hsa-miR-188-5p, hsa-miR-1236-3p, hsa-miR-4491, hsa-miR-6776-3p, hsa-miR-548k, hsa-miR-532-3p, hsa-miR-133a-3p, hsa-miR-181b-5p, hsa-miR-6727-5p, hsa-miR-6878-3p, hsa-miR-2467-5p, hsa-miR-500b-3p, hsa-miR-29b-2-5p, hsa-miR-4311, hsa-miR-4665-5p,
hsa-miR-888-5p, hsa-miR-609, hsa-miR-4501, hsa-miR-4430, hsa-miR-5587-5p, hsa-miR-548d-5p, hsa-miR-1910-3p, hsa-miR-5681a, hsa-miR-4517, hsa-miR-423-3p, hsa-miR-6726-5p, hsa-miR-6848-5p, hsa-miR-4499, hsa-miR-6761-5p, hsa-miR-4789-3p, hsa-miR-6504-3p, hsa-miR-3180-3p, hsa-miR-6823-3p, hsa-miR-4685-5p, hsa-miR-125a-5p, hsa-miR-6825-5p, hsa-miR-1323, hsa-miR-3182, hsa-miR-206, hsa-miR-4698,
hsa-miR-3162-5p, hsa-miR-203a-3p, hsa-miR-144-3p, hsa-miR-329-5p, hsa-miR-4518, hsa-miR-513a-3p, hsa-miR-450a-5p, hsa-miR-371b-5p, hsa-miR-139-3p, hsa-miR-548ad-3p, hsa-miR-3162-3p, hsa-miR-3191-3p, hsa-miR-2116-3p, hsa-miR-513a-5p, hsa-miR-20a-5p, hsa-miR-205-5p, hsa-miR-939-3p, hsa-miR-4662a-3p, hsa-miR-6745, hsa-miR-5187-3p, hsa-miR-1321, hsa-miR-4421, hsa-miR-338-5p, hsa-miR-620
